Organism: Homo sapiens
Source: Harmonizome dataset GO Biological Process Annotations 2023
Set type: biological process
Association: gene-biological process associations from curated gene annotations
Measurement: association by literature curation

Genes (7):
ANO6, EMP1, EMP2, EMP3, MYLK, P2RX7, PMP22

Gene set: bleb assembly
The assembly of a bleb, a cell extension characterized by rapid formation, rounded shape, and scarcity of organelles within the protrusions. (Gene Ontology, GO_0032060)
Link: http://amigo.geneontology.org/amigo/term/GO_0032060
